manganese ion transport (GO:0006828)
Mus musculus, miEAA, GO Annotations indirect mature

microRNAs (29):
mmu-miR-1193-5p, mmu-miR-132-3p, mmu-miR-15a-5p, mmu-miR-1839-5p, mmu-miR-190a-5p, mmu-miR-1967, mmu-miR-212-3p, mmu-miR-24-3p, mmu-miR-26a-5p, mmu-miR-298-5p, mmu-miR-3097-3p, mmu-miR-329-3p, mmu-miR-362-3p, mmu-miR-379-5p, mmu-miR-425-5p, mmu-miR-466d-5p, mmu-miR-466f-3p, mmu-miR-466i-3p, mmu-miR-466i-5p, mmu-miR-466k, mmu-miR-466l-5p, mmu-miR-467f, mmu-miR-582-5p, mmu-miR-669f-3p, mmu-miR-709,
mmu-miR-717, mmu-miR-758-3p, mmu-miR-804, mmu-miR-9-5p
